Set: TG(14:1(9Z)/20:3(5Z,8Z,11Z)/20:5(5Z,8Z,11Z,14Z,17Z))
Species: Homo sapiens
Database: Harmonizome dataset HMDB Metabolites of Enzymes
Link: http://www.hmdb.ca/metabolites/HMDB48019
Set type: metabolite
Association: protein-metabolite associations by manual literature curation
Measurement: association by literature curation

Genes (34):
APOA1 APOA4 APOA5 APOB APOC3 APOE CD36 CEL CES1 CETP CPT1A CPT1B CPT2 DGAT1 DGAT2 LIPA LIPC LIPE LIPF LIPG LPL MGLL MOGAT1 MOGAT2 MOGAT3
MTTP P4HB PLB1 PNLIP PNLIPRP1 PNLIPRP2 PNPLA3 PNPLA4 SLC27A1
